Organism: Homo sapiens
Source: miEAA, miRWalk Organs mature

microRNAs (3):
- hsa-miR-595
- hsa-miR-483-3p
- hsa-miR-203a-3p

microRNA set: Intestines
